# ambiguous genitalia

Organism: Homo sapiens
Source: Harmonizome dataset HPO Gene-Disease Associations
Set type: phenotype
Association: gene-phenotype associations by mapping disease genes to disease phenotypes
Measurement: association by data aggregation

A genital phenotype that is not clearly assignable to a single gender. Ambiguous genitalia can be evaluated using the Prader scale: Prader 0: Normal female external genitalia. Prader 1: Female external genitalia with clitoromegaly. Prader 2: Clitoromegaly with partial labial fusion forming a funnel-shaped urogenital sinus. Prader 3: Increased phallic enlargement. Complete labioscrotal fusion forming a urogenital sinus with a single opening. Prader 4: Complete scrotal fusion with urogenital opening at the base or on the shaft of the phallus. Prader 5: Normal male external genitalia. The diagnosis of ambiguous genitalia is made for Prader 1-4. (Human Phenotype Ontology, HP_0000062)

Genes (64):
- WDPCP (WD repeat containing planar cell polarity effector)
- TMEM216 (transmembrane protein 216)
- RIPK4 (receptor interacting serine/threonine kinase 4)
- BUB1 (BUB1 mitotic checkpoint serine/threonine kinase)
- ARX (aristaless related homeobox)
- CEP290 (centrosomal protein 290)
- CEP41 (centrosomal protein 41)
- IRF6 (interferon regulatory factor 6)
- CYP11B1 (cytochrome P450 family 11 subfamily B member 1)
- TSPYL1 (TSPY like 1)
- AKR1C2 (aldo-keto reductase family 1 member C2)
- CILK1 (ciliogenesis associated kinase 1)
- LHB (luteinizing hormone subunit beta)
- DYNC2I1 (dynein 2 intermediate chain 1)
- SOX3 (SRY-box transcription factor 3)
- CC2D2A (coiled-coil and C2 domain containing 2A)
- DYNC2I2 (dynein 2 intermediate chain 2)
- SC5D (sterol-C5-desaturase)
- POR (cytochrome p450 oxidoreductase)
- NR5A1 (nuclear receptor subfamily 5 group A member 1)
- SHH (sonic hedgehog signaling molecule)
- SRD5A2 (steroid 5 alpha-reductase 2)
- VANGL1 (VANGL planar cell polarity protein 1)
- TBX15 (T-box transcription factor 15)
- ATRX (ATRX chromatin remodeler)
- B9D2 (B9 domain containing 2)
- WDR35 (WD repeat domain 35)
- MAP3K1 (mitogen-activated protein kinase kinase kinase 1)
- RPGRIP1 (RPGR interacting protein 1)
- PAX6 (paired box 6)
- RPGRIP1L (RPGRIP1 like)
- FREM2 (FRAS1 related extracellular matrix 2)
- MKS1 (MKS transition zone complex subunit 1)
- VAMP7 (vesicle associated membrane protein 7)
- IFT80 (intraflagellar transport 80)
- PHGDH (phosphoglycerate dehydrogenase)
- FUZ (fuzzy planar cell polarity protein)
- GATA4 (GATA binding protein 4)
- DHCR24 (24-dehydrocholesterol reductase)
- SOX9 (SRY-box transcription factor 9)
- BUB3 (BUB3 mitotic checkpoint protein)
- CYP17A1 (cytochrome P450 family 17 subfamily A member 1)
- B9D1 (B9 domain containing 1)
- TNXB (tenascin XB)
- HOXD13 (homeobox D13)
- TCTN2 (tectonic family member 2)
- HSD17B3 (hydroxysteroid 17-beta dehydrogenase 3)
- WT1 (WT1 transcription factor)
- WWOX (WW domain containing oxidoreductase)
- CEP57 (centrosomal protein 57)
- GRIP1 (glutamate receptor interacting protein 1)
- DHCR7 (7-dehydrocholesterol reductase)
- BUB1B (BUB1 mitotic checkpoint serine/threonine kinase B)
- NEK1 (NIMA related kinase 1)
- DYNC2H1 (dynein cytoplasmic 2 heavy chain 1)
- NR0B1 (nuclear receptor subfamily 0 group B member 1)
- BDNF (brain derived neurotrophic factor)
- TMEM231 (transmembrane protein 231)
- SRY (sex determining region Y)
- COX7B (cytochrome c oxidase subunit 7B)
- TMEM67 (transmembrane protein 67)
- PSAT1 (phosphoserine aminotransferase 1)
- HCCS (holocytochrome c synthase)
- FRAS1 (Fraser extracellular matrix complex subunit 1)

Link: http://compbio.charite.de/hpoweb/showterm?id=HP:0000062
